Organism: Homo sapiens
Source: Enrichr library DisGeNET
Set type: genes associated with a disease
Resource: https://www.disgenet.org

Genes (76):
ABCA1, ABHD12, ADSS1, AGL, ALS2, ANG, APTX, ATAD3A, ATL1, ATP7A, ATXN1, ATXN2, ATXN3, BSCL2, C19orf12, CCT5, COASY, DCAF8, DCTN1, DNM2, DOK7, DYSF, EGR2, GAN, GARS1,
GDAP1, GJB1, GNE, HSPB1, HSPB8, IGHMBP2, JPH1, KIF1A, KIF1B, KIF1C, KLC2, LITAF, LMNA, LRSAM1, MED25, MFN2, MME, MPZ, MRE11, MTMR2, MYH14, MYOT, NDRG1, NEFL, PLEKHG5,
PMP22, PNPLA6, POLG, PRPS1, PRX, RAB7A, RAX2, REEP1, SACS, SBF2, SH3TC2, SIGMAR1, SLC5A7, SOD1, SOX10, SPART, SPG11, TDP1, TIA1, TRPV4, TYMP, VCP, YARS1, ZBTB20, ZC4H2,
ZFYVE26

Set: Distal amyotrophy
